# flagellated sperm motility (GO:0030317)

Organism: Rattus norvegicus
Source: miEAA, GO Annotations indirect mature

microRNAs (2):
- rno-miR-34a-5p
- rno-miR-30a-5p
